Short Metatarsal Bones MP:0004635
Mus musculus, Enrichr library MGI Mammalian Phenotype Level 4 2024

Set type: genes associated with a phenotype
Resource: http://www.informatics.jax.org/

Genes (11):
Acvr1, Bmpr1b, Gas1, Gdf5, Hoxd12, Hoxd13, Pth, Rspo2, Sfrp2, Tbx15, Tmem53
